# CCR1, 7 and cell signaling (M59)

Organism: Homo sapiens
Source: Blood transcription modules (Li and others, 2014)

Genes (10):
- DUSP6 (dual specificity phosphatase 6)
- BCL6 (BCL6 transcription repressor)
- CISH (cytokine inducible SH2 containing protein)
- ZNF423 (zinc finger protein 423)
- CCR1 (C-C motif chemokine receptor 1)
- CCR7 (C-C motif chemokine receptor 7)
- TIMP2 (TIMP metallopeptidase inhibitor 2)
- MAPK14 (mitogen-activated protein kinase 14)
- TRIB1 (tribbles pseudokinase 1)
- SOCS2 (suppressor of cytokine signaling 2)
